Organism: Arabidopsis thaliana
Source: Gene Ontology annotations
Aspect: molecular function
Evidence codes: IBA biological aspect of ancestor; IDA direct assay

Genes annotated directly (3):
- AT1G80950 (Phospholipid/glycerol acyltransferase family protein): enables, IDA PMID:19445718
- AT4G24160 (alpha/beta-Hydrolases superfamily protein): enables, IDA PMID:19700561; IBA
- AT5G38360 (alpha/beta-Hydrolases superfamily protein): enables, IBA

Further genes annotated to more specific terms (5):
- ATS2 (Phospholipid/glycerol acyltransferase family protein)
- LPAT2 (lysophosphatidyl acyltransferase 2)
- LPAT3 (lysophosphatidyl acyltransferase 3)
- LPAT4 (lysophosphatidyl acyltransferase 4)
- LPAT5 (lysophosphatidyl acyltransferase 5)

GO term: lysophosphatidic acid acyltransferase activity
Catalysis of the transfer of acyl groups from an acyl-CoA to lysophosphatidic acid to form phosphatidic acid.
Identifier: GO:0042171
Synonyms: LPAAT activity
Parent terms: is a lysophospholipid acyltransferase activity
Child terms with annotated genes: 1-acylglycerol-3-phosphate O-acyltransferase activity (7)
